Organism: Homo sapiens
Source: miEAA, miRTarBase mature

microRNAs (46):
hsa-miR-1-3p, hsa-miR-10a-5p, hsa-miR-10b-5p, hsa-miR-1321, hsa-miR-16-5p, hsa-miR-186-5p, hsa-miR-214-5p, hsa-miR-24-3p, hsa-miR-3133, hsa-miR-3148, hsa-miR-3162-5p, hsa-miR-339-5p, hsa-miR-3688-3p, hsa-miR-383-3p, hsa-miR-4267, hsa-miR-4284, hsa-miR-4421, hsa-miR-4493, hsa-miR-4684-5p, hsa-miR-4739, hsa-miR-4756-5p, hsa-miR-4802-3p, hsa-miR-548ac, hsa-miR-548as-3p, hsa-miR-548bb-3p,
hsa-miR-548c-3p, hsa-miR-548d-3p, hsa-miR-548h-3p, hsa-miR-548z, hsa-miR-5571-3p, hsa-miR-5589-3p, hsa-miR-564, hsa-miR-5699-3p, hsa-miR-593-3p, hsa-miR-6124, hsa-miR-6514-3p, hsa-miR-665, hsa-miR-6732-3p, hsa-miR-6736-3p, hsa-miR-6760-5p, hsa-miR-6811-3p, hsa-miR-6818-3p, hsa-miR-6847-3p, hsa-miR-6895-3p, hsa-miR-7977, hsa-miR-891a-3p

microRNA set: SRP19
